Organism: Nakaseomyces glabratus CBS 138
Source: Gene Ontology annotations
Aspect: molecular function
Evidence codes: IEA electronic annotation; ISO sequence orthology; ISS sequence or structural similarity

Genes annotated directly (6):
- Cgai1: enables, ISO PMID:12527359; IEA
- CAGL0F08327g: enables, IEA
- CAGL0J04356g: enables, IEA
- VMA1 (H(+)-transporting V1 sector ATPase subunit A): enables, IEA
- Cgai3: enables, ISO PMID:12527359; IEA
- Cgai2: enables, ISS PMID:12527359; IEA

Further genes annotated to more specific terms (15):
- CAGL0C01925g
- CAGL0E03520g
- CAGL0F00979g
- CAGL0G01991g
- CAGL0I02222g
- CAGL0I06457g
- CAGL0I09636g
- CAGL0J04246g
- CAGL0J06820g
- CAGL0J09526g
- CAGL0K06941g
- CAGL0L05874g
- CAGL0M07513g
- NUC1 (ribonuclease)
- RPR1

GO term: endonuclease activity
Catalysis of the cleavage of ester linkages within nucleic acids by creating internal breaks.
Identifier: GO:0004519
Parent terms: is a nuclease activity
Child terms with annotated genes: DNA endonuclease activity (5); RNA endonuclease activity (11)
